Organism: Homo sapiens
Source: Probes & Drugs

Targets (4):
- DRD2 (dopamine receptor D2): biochemical pActivity 7.29
- HTR1A (5-hydroxytryptamine receptor 1A): biochemical pActivity 7.02
- HTR2A (5-hydroxytryptamine receptor 2A): biochemical pActivity 6.52
- HTR7 (5-hydroxytryptamine receptor 7): biochemical pActivity 7.4; cellular pActivity 7.4

Compound: PD092869
